signal transduction
Caenorhabditis elegans, Gene Ontology annotations

The cellular process in which a signal is conveyed to trigger a change in the activity or state of a cell. Signal transduction begins with reception of a signal (e.g. a ligand binding to a receptor or receptor activation by a stimulus such as light), or for signal transduction in the absence of ligand, signal-withdrawal or the activity of a constitutively active receptor. Signal transduction ends with regulation of a downstream cellular process, e.g. regulation of transcription or regulation of a metabolic process. Signal transduction covers signaling from receptors located on the surface of the cell and signaling via molecules located within the cell. For signaling between cells, signal transduction is restricted to events at and within the receiving cell.

Identifier: GO:0007165
Parent terms: is a cellular process; is a regulation of cellular process; part of cell communication; part of signaling; part of cellular response to stimulus
Child terms with annotated genes: immune response-regulating signaling pathway (1); cell surface receptor signaling pathway (331); G protein-coupled receptor signaling pathway (762); serotonin receptor signaling pathway (11); phototransduction (14); hormone-mediated signaling pathway (13); signal transduction involved in regulation of gene expression (1); neuronal signal transduction (5); intracellular signal transduction (590); signal transduction in absence of ligand (1); apoptotic signaling pathway (19); necroptotic signaling pathway (1); postsynaptic signal transduction (7); ligand-gated ion channel signaling pathway (2)
Aspect: biological process
Further genes annotated only to more specific terms: 1127
Evidence codes: IBA biological aspect of ancestor; IEA electronic annotation; IMP mutant phenotype; IPI physical interaction

Genes annotated directly (9):
- ced-2 (Cell death abnormality protein 2;SH3 domain-containing protein): involved in, IMP PMID:10707082
- daf-11 (Receptor-type guanylate cyclase daf-11;guanylate cyclase): involved in, IMP PMID:18832350
- egl-4 (cGMP-dependent protein kinase;cGMP-dependent protein kinase egl-4): involved in, IMP PMID:18832350
- flp-2 (SPREPIRF-amide): involved in, IMP PMID:15809090
- frpr-18 (FMRFamide peptide receptor frpr-18): involved in, IMP PMID:15809090; IBA
- hda-4 (Histone deacetylase 4): involved in, IMP PMID:18832350
- mef-2 (MEF2 transcription factor homolog): involved in, IMP PMID:18832350
- rsf-1 (Ras association domain-containing protein 1 homolog): involved in, IEA; IBA
- unc-53 (Adapter protein unc-53;Calponin-homology (CH) domain-containing protein): involved in, IPI with sem-5 PMID:12091307

Genes annotated directly: involved in, IEA (512):
ador-1, aexr-1, aexr-2, aexr-3, afd-1, arr-1, B0034.5, B0244.15, B0244.16, B0244.17, bath-37, C04C3.6, C09F12.3, C17H11.1, C24A8.6, C25F9.13, C30G7.5, C34B4.5, C39B10.1, C44B12.6, C47E8.3, C50H11.13, C54D10.5, C54E10.3, chin-1,
ckr-1, ckr-2, cst-1, cyk-4, D1014.2, dapk-1, dcar-1, dgk-1, dgk-2, dgk-3, dgk-4, dgk-5, dmsr-10, dmsr-11, dmsr-12, dmsr-13, dmsr-14, dmsr-15, dmsr-16, dmsr-2, dmsr-3, dmsr-4, dmsr-5, dmsr-6, dmsr-7,
dmsr-8, dmsr-9, dop-5, dop-6, drn-1, egl-6, egl-8, F13H6.5, F16C3.1, F20A1.2, F23H11.4, F25D1.3, F35B12.10, F36D4.4, F38E1.6, F40A3.7, F41H8.1, F49E11.2, F52D10.4, F54E2.9, F54E4.2, F56A11.4, F57B1.1, F57B1.9, F57C9.6,
fbxa-199, flp-12, frpr-10, frpr-14, frpr-15, frpr-17, frpr-19, frpr-2, frpr-21, frpr-5, frpr-7, frpr-8, frpr-9, fshr-1, gapr-1, gei-1, glb-33, gnrr-1, gnrr-2, gnrr-3, gnrr-4, gnrr-5, gnrr-6, gnrr-7, goa-1,
gpa-1, gpa-10, gpa-11, gpa-12, gpa-13, gpa-14, gpa-15, gpa-16, gpa-17, gpa-18, gpa-2, gpa-3, gpa-4, gpa-5, gpa-6, gpa-7, gpa-8, gpb-1, gpb-2, grk-1, grk-2, gsa-1, gtnt-47, H09F14.1, hum-7,
ikb-1, ilc-17.1, ins-13, ins-15, ins-19, ins-2, ins-20, ins-23, ins-24, ins-25, ins-26, ins-27, ins-28, ins-29, ins-3, ins-30, ins-31, ins-32, ins-33, ins-37, ins-4, ins-5, ins-7, ins-8, ins-9,
K03H6.1, K03H6.5, let-60, lin-45, lit-1, M03F8.7, mif-1, mif-2, mif-3, mif-4, mig-10, nlp-14, nlp-15, nmur-1, nmur-3, npr-10, npr-12, npr-13, npr-14, npr-16, npr-19, npr-2, npr-20, npr-21, npr-23,
npr-24, npr-25, npr-26, npr-27, npr-28, npr-30, npr-31, npr-32, npr-33, npr-34, npr-35, npr-36, npr-38, npr-39, npr-4, npr-40, npr-41, npr-42, npr-43, npr-44, npr-45, npr-5, npr-6, npr-7, ntc-1,
ocrl-1, octr-1, odr-3, ops-1, pac-1, pde-1, pde-2, pde-3, pde-4, pde-5, pde-6, pik-1, pkn-1, plc-1, plc-2, plc-3, plc-4, pll-1, pptr-1, pptr-2, pvf-1, pxf-1, R02D5.6, R07D5.2, R07E4.1,
R11F4.2, R13H7.2, ral-1, rap-1, rap-2, rap-3, ras-1, ras-2, rga-1, rga-2, rga-3, rga-4, rga-5, rga-6, rga-8, rga-9, rgl-1, rheb-1, rin-1, rlbp-1, rrc-1, rsks-1, sav-1, ser-3, ser-5,
ser-6, ser-7, sphr-1, sprr-1, sprr-3, spv-1, sra-30, srbc-48, srbc-49, srbc-57, srbc-68, srd-11, srd-15, srd-16, srd-49, srgp-1, sro-1, srsx-1, srsx-10, srsx-11, srsx-12, srsx-13, srsx-14, srsx-15, srsx-16,
srsx-17, srsx-18, srsx-19, srsx-2, srsx-21, srsx-22, srsx-24, srsx-25, srsx-26, srsx-27, srsx-28, srsx-29, srsx-3, srsx-30, srsx-31, srsx-32, srsx-33, srsx-35, srsx-36, srsx-37, srsx-38, srsx-39, srsx-5, srsx-6, srsx-9,
srsy-1, srtx-1, srv-13, srv-16, srv-21, srv-22, srv-24, srv-25, srv-26, srv-27, srv-28, srv-29, srv-30, srv-31, srv-32, srv-34, srw-1, srw-100, srw-101, srw-102, srw-103, srw-107, srw-109, srw-111, srw-112,
srw-113, srw-115, srw-117, srw-118, srw-119, srw-120, srw-121, srw-122, srw-123, srw-124, srw-127, srw-129, srw-13, srw-130, srw-133, srw-134, srw-136, srw-137, srw-138, srw-139, srw-14, srw-140, srw-141, srw-142, srw-143,
srw-144, srw-145, srw-15, srw-16, srw-17, srw-19, srw-2, srw-20, srw-21, srw-22, srw-23, srw-24, srw-26, srw-29, srw-3, srw-31, srw-32, srw-33, srw-34, srw-35, srw-36, srw-38, srw-39, srw-4, srw-40,
srw-41, srw-42, srw-43, srw-44, srw-48, srw-51, srw-53, srw-54, srw-55, srw-56, srw-57, srw-59, srw-6, srw-60, srw-61, srw-62, srw-63, srw-66, srw-67, srw-68, srw-69, srw-7, srw-71, srw-73, srw-76,
srw-79, srw-8, srw-82, srw-83, srw-84, srw-87, srw-88, srw-89, srw-9, srw-90, srw-91, srw-94, srw-95, srw-97, srw-98, srw-99, srx-12, srx-13, srx-134, srx-16, srx-18, srx-21, srx-24, srx-26, srx-33,
srx-34, srx-36, srx-38, srx-39, srx-4, srx-42, srx-47, srx-48, srx-5, srx-50, srx-51, srx-54, srx-56, srx-58, srx-59, srx-6, srx-60, srx-62, srx-63, srx-64, srx-65, srx-66, srx-67, srx-68, srx-73,
srx-8, srx-85, srx-86, srx-87, srx-88, srx-90, srx-92, srx-93, srx-96, srxa-14, srxa-15, srxa-16, srxa-18, sta-1, sta-2, str-114, str-136, syd-1, T02D1.4, T04C9.1, T09E8.4, T11F9.1, T12G3.2, T22C8.1, T26C12.3,
T27C5.10, tag-325, tag-89, tir-1, tkr-2, tkr-3, toca-1, toca-2, tol-1, trf-1, trhr-1, tyra-3, unc-44, unc-5, W01A8.8, W05B10.4, W05H5.1, W10C4.1, Y37E11AL.1, Y40B10A.5, Y40C5A.4, Y41D4B.24, Y53F4B.1, Y55H10A.2, Y57A10C.8,
Y62H9A.10, ZC196.9, ZC266.1, ZK1307.7, ZK418.6, ZK418.7, ZK669.5, ZK688.5, ZK721.4, ZK813.5, ZK863.1, zzz-1

Genes annotated directly: involved in, IBA (183):
F38E1.3, M05D6.1, W06F12.3, D2024.1, famp-1, F39F10.2, B0218.5, C34B2.3, C03C10.2, ttbk-4, K09C6.8, bam-2, cdk-2, C44H4.6, Y65B4A.9, lmbr-1, lys-4, R02C2.1, ttbk-2.2, gsk-3, ftt-2, K08H2.5, C25H3.1, C09D4.3, Y39G8C.2,
lys-5, ptpn-22, mom-4, magi-1, vhp-1, lip-1, K06H7.8, par-5, F22F1.2, T28F4.3, spe-6, F07A5.4, T05C12.1, drl-1, lys-7, C44C10.7, ilkp-1, ZK354.2, csnk-1, ZC373.3, K09E4.1, R13H9.6, plpp-1.2, F36H12.9, C14A4.13,
F21C10.9, plpp-1.1, sem-5, cof-2, F53C3.1, Y71G12B.31, clr-1, F59A6.4, chw-1, F54H5.2, clec-198, dep-1, lys-6, ZK666.8, M05D6.2, F35C11.2, aakb-2, cdk-4, unc-122, phkg-1, cdc-7, ppm-1.G, egg-5, C49C8.1, itx-1,
kin-20, dlk-1, F26A1.3, ptp-3, C16A3.2, aakb-1, ZC581.2, crp-1, fem-2, ndrr-2, T19D12.5, lys-2, Y54F10BM.3, C27D8.1, bed-2, C38C3.4, Y71F9AL.2, mlk-1, M7.7, ttbk-3, lys-9, ttbk-7, plpr-1, kin-35, K04C1.5,
ZK507.1, F25F2.1, ZK596.2, clec-180, ptrg-1, gskl-1, ttx-7, nrx-1, F33D11.7, eak-6, sli-1, ttbk-2.1, lys-1, C28A5.6, ndrr-1, T28F2.2, C02F5.13, F16B12.7, ppm-2, kin-19, ttbk-6, M05D6.3, nlr-1, C56C10.6, cmk-1,
C41D11.9, ZK354.6, C55B7.10, Y48G9A.9, M04G7.2, W09H1.1, T19D12.6, ZK616.65, Y106G6H.14, C05C12.1, plpp-1.3, T13H5.1, rho-1, R10D12.10, C50F4.10, egg-4, K09C6.7, C08F8.6, cdc-42, F20H11.4, T11F8.4, tag-191, H05L14.1, spe-55, mlck-1,
D2045.5, lys-10, Y39A3A.4, lys-8, F22H10.1, tmyb-1, lys-3, E02H4.6, Y69F12A.1, ttbk-8.1, T05A7.6, mob-3, ttbk-5, mig-2, F46H5.7, prde-1, K11C4.1, Y47G6A.13, T15B12.2, F35C11.3, sdf-9, W03G9.5, C33F10.8, C46H3.2, ttbk-8.2,
B0207.7, mob-2, vrk-1, K09C6.2, W09C3.1, M117.3, F39F10.3, F41G3.5

Genes annotated directly: involved in, IBA; IEA (8):
frpr-11, frpr-12, frpr-13, frpr-16, frpr-3, frpr-4, frpr-6, zak-1
